PMC10273062-JCMM-27-1708-s001.xlsx-Sheet 1-CESC AND UCS NOT BRCA NOT UCEC NR4A2
Homo sapiens, Enrichr library Rummagene transcription factors

Study: PMC10273062
Set type: gene sets mined from supplementary tables of open-access papers
Resource: https://rummagene.com/

Genes (66):
APOC1, BARX2, BCL11A, BLM, CDC25A, CDH1, CDKN3, CENPM, CENPN, CENPU, CKS2, CLDN4, DBNDD1, EFNA3, EGFL6, ERBB3, ESRP1, FXYD3, GGH, GINS1, GINS2, HK2, HMGA1, IGLON5, IGSF9,
INAVA, IQANK1, JPT1, KIF11, KIF15, LAD1, LAMB3, LARGE2, LMNB1, LYPD1, MAD2L1, MAL2, MCM2, MYH14, MYO5B, NETO2, NUP210, ORC6, PODXL2, PPP1R14C, PRR11, PSAT1, RAB25, RAC3, RAD51,
RAD51AP1, RIPK4, RMI2, S100A14, SACK1H, SIX2, SLC7A5, SMPDL3B, SOX9, SPP1, SUSD4, TLCD1, TREM2, TRIP13, TYMS, WNT10A
